PMC2905230__F1
Homo sapiens, Harmonizome dataset PFOCR Pathway Figure Associations 2024

Simplified Overview of TLR Signaling (Pathway Figure Optical Character Recognition, )

Study: PMC2905230
Link: https://pfocr.wikipathways.org/figures/PMC2905230__F1.html
Set type: pathway
Association: protein-pathway associations extracted from figures in published literature
Measurement: association by literature curation

Genes (13):
CD14, IRAK1, IRAK4, IRF3, IRF5, IRF7, TLR1, TLR2, TLR3, TLR4, TLR7, TLR8, TLR9
